microRNA set: Sh3kbp1
Species: Mus musculus
Database: miEAA, miRTarBase mature

microRNAs (2):
mmu-miR-466m-3p, mmu-miR-466o-3p
